CFAP44-AS1
Homo sapiens, Enrichr library lncHUB lncRNA Co-Expression

Set type: genes whose expression correlates most with the named gene across public RNA-seq samples
Resource: https://amp.pharm.mssm.edu/lnchub/

Genes (100):
- ADAM20 (ADAM metallopeptidase domain 20)
- AGO3 (argonaute RISC catalytic component 3)
- ALMS1 (ALMS1 centrosome and basal body associated protein)
- ANKAR (ankyrin and armadillo repeat containing)
- ANKRD26 (ankyrin repeat domain 26)
- ANKRD36 (ankyrin repeat domain 36)
- ANKRD36B (ankyrin repeat domain 36B)
- ANKRD61 (ankyrin repeat domain 61)
- ARID1B (AT-rich interaction domain 1B)
- ARID2 (AT-rich interaction domain 2)
- ASH1L (ASH1 like histone lysine methyltransferase)
- ATAD2B (ATPase family AAA domain containing 2B)
- ATR (ATR checkpoint kinase)
- BAZ2B (bromodomain adjacent to zinc finger domain 2B)
- BDP1 (BDP1 general transcription factor IIIB subunit)
- BIRC6 (baculoviral IAP repeat containing 6)
- BLTP1 (bridge-like lipid transfer protein family member 1)
- BRWD1 (bromodomain and WD repeat domain containing 1)
- CCDC14 (coiled-coil domain containing 14)
- CCDC39 (coiled-coil domain 39 molecular ruler complex subunit)
- CCDC66 (coiled-coil domain containing 66)
- CCNT2 (cyclin T2)
- CEP192 (centrosomal protein 192)
- CEP350 (centrosomal protein 350)
- CFAP44 (cilia and flagella associated protein 44)
- CLHC1 (clathrin heavy chain linker domain containing 1)
- CPLANE1 (ciliogenesis and planar polarity effector complex subunit 1)
- DDX17 (DEAD-box helicase 17)
- DNAH14 (dynein axonemal heavy chain 14)
- EBLN2 (endogenous Bornavirus like nucleoprotein 2)
- GCNT7 (glucosaminyl (N-acetyl) transferase family member 7)
- GDAP2 (ganglioside induced differentiation associated protein 2)
- HELZ (helicase with zinc finger)
- INO80D (INO80 complex subunit D)
- KCNRG (potassium channel regulator)
- KIAA0825 (KIAA0825)
- KIF27 (kinesin family member 27)
- KMT2C (lysine methyltransferase 2C)
- LCOR (ligand dependent nuclear receptor corepressor)
- MAK (male germ cell associated kinase)
- MAP3K2 (mitogen-activated protein kinase kinase kinase 2)
- MGA (MAX dimerization protein MGA)
- MON2 (MON2 regulator of endosome-to-Golgi trafficking)
- MYSM1 (Myb like, SWIRM and MPN domains 1)
- N4BP2L2 (NEDD4 binding protein 2 like 2)
- NHLRC2 (NHL repeat containing 2)
- NKTR (natural killer cell triggering receptor)
- NUFIP2 (nuclear FMR1 interacting protein 2)
- OCLM
- PHC3 (polyhomeotic homolog 3)
- PHIP (PHIP subunit of CUL4-Ring ligase complex)
- POU5F2 (POU domain class 5, transcription factor 2)
- PUS7L (pseudouridine synthase 7 like)
- RASA2 (RAS p21 protein activator 2)
- RBM12B (RNA binding motif protein 12B)
- RC3H1 (ring finger and CCCH-type domains 1)
- RGPD8 (RANBP2 like and GRIP domain containing 8)
- SETD2 (SET domain containing 2, histone lysine methyltransferase)
- SF3B1 (splicing factor 3b subunit 1)
- SHPRH (SNF2 histone linker PHD RING helicase)
- SMG1 (SMG1 nonsense mediated mRNA decay associated PI3K related kinase)
- SPDYE1 (speedy/RINGO cell cycle regulator family member E1)
- SPDYE5 (speedy/RINGO cell cycle regulator family member E5)
- SPICE1 (spindle and centriole associated protein 1)
- SREK1 (splicing regulatory glutamic acid and lysine rich protein 1)
- TAS2R13 (taste 2 receptor member 13)
- TAS2R19 (taste 2 receptor member 19)
- TAS2R20 (taste 2 receptor member 20)
- TAS2R30 (taste 2 receptor member 30)
- TAS2R4 (taste 2 receptor member 4)
- TAS2R46 (taste 2 receptor member 46)
- TAS2R50 (taste 2 receptor member 50)
- TYW5 (tRNA-yW synthesizing protein 5)
- UBN2 (ubinuclein 2)
- USF3 (upstream transcription factor family member 3)
- USP34 (ubiquitin specific peptidase 34)
- VPS13B (vacuolar protein sorting 13 homolog B)
- VPS13C (vacuolar protein sorting 13 homolog C)
- WDR27 (WD repeat domain 27)
- ZBED6 (zinc finger BED-type containing 6)
- ZBTB37 (zinc finger and BTB domain containing 37)
- ZFC3H1 (zinc finger C3H1-type containing)
- ZMYM2 (zinc finger MYM-type containing 2)
- ZNF141 (zinc finger protein 141)
- ZNF207 (zinc finger protein 207)
- ZNF236 (zinc finger protein 236)
- ZNF33A (zinc finger protein 33A)
- ZNF417 (zinc finger protein 417)
- ZNF460 (zinc finger protein 460)
- ZNF484 (zinc finger protein 484)
- ZNF518A (zinc finger protein 518A)
- ZNF587 (zinc finger protein 587)
- ZNF587B (zinc finger protein 587B)
- ZNF678 (zinc finger protein 678)
- ZNF782 (zinc finger protein 782)
- ZNF805 (zinc finger protein 805)
- ZNF808 (zinc finger protein 808)
- ZNF81 (zinc finger protein 81)
- ZNF814 (zinc finger protein 814)
- ZNF852 (zinc finger protein 852)
